# SM2L.paa

Organism: Caenorhabditis elegans
Source: Alliance of Genome Resources curated wild-type expression

post-embryonic cell of pedigree SM2L.paa

Genes expressed here (1):
- dig-1 (Mesocentin): (Nematoda Life Stage, in situ reporter) PMID:16887823

Identifier: WBbt:0007321
Parent terms: is a post-embryonic cell
